ChIP_CTCF_18555785
Homo sapiens, Harmonizome dataset ESCAPE Omics Signatures of Genes and Proteins for Stem Cells

Study: PMID:18555785
Set type: PubMedID
Association: gene-PubMedID associations by PubMedID of publication reporting gene signature
Measurement: association by data aggregation

Genes (1504):
LMO2, ABCG1, GFI1B, DDB2, R3HCC1L, GNPTAB, CCDC13, LMO1, SLC12A9, FMNL3, RPS15, TMEM278, SSR4, RXFP3, PCDHGA2, LIX1, KLHL11, KCNJ11, PPIF, HBQ1, ATP5PB, AJUBA, ATP6V0D1, HIF1AN, RNF139,
GULP1, RELT, CMTM5, ZNF235, DHRS4, KDELR1, C1RL, PHAX, ALDH7A1, DAPK2, RAC3, RPS5, USP42, UNC45A, ADPGK, SH2B1, SLC2A3, SFR1, POMK, HTATIP2, UCK1, MTNR1A, SLC16A11, ATP5MC2, MAPT,
HIPK4, C9orf78, NIPSNAP2, FGF19, NDUFS2, ANGPTL4, SGCE, SNX17, PPP2CB, FUCA1, NAE1, ING5, ENTPD6, GTF2H2, CNNM4, MAN2B2, ABCB8, RPS6KA1, IFT38, POLR1F, NLE1, PALM, KATNBL1, DOCK5, PAIP2,
KIF18B, AP1M1, HTR4, ZNF398, NPFF, NUDT8, SF3B2, XKR8, ARVCF, MORC1, APOBEC3B, EML1, FNBP1, NPC1, SNCB, ZFP90, SMYD3, RFC4, TIMCC, CALHM5, RADIL, APBB2, PTPRE, PSMG3, RPS26,
ADAMTS17, SYCE2, USP9X, SLC35B1, LHFPL7, GIMAP8, SCN3A, MED13, DIAPH1, ERC2, RBPJL, PFDN4, COIL, SIK2, GDF7, DAB1, AIPL1, DNER, CLCN4, UBE3D, MTMR6, TTYH1, POLR2H, SLC35B2, MUC1,
XIRP1, CCDC122, ERAP1, INSYN2B, DAB2, DPH7, DTX3L, TNFRSF11A, RSF1, PTPRM, RAB5IF, RFFL, CA13, PTPN20, CBLN1, HTR7, FARP1, IRAG1, LETMD1, PPP1R10, RAB3IP, TPGS1, KIF1B, FBL, EPHB3,
EID2, HAPLN2, DHX34, RNF207, MERTK, PCNT, SDF4, SLC26A6, RPS6KA3, THAP11, CPNE8, RAB13, LTBP2, TXNDC9, TIPE2, QPCT, FRS3, RNF14, PCDHGB6, FNTB, RNF215, EDRF1, LIG4, HARS1, TRIM26,
ATAD5, PRADC1, PCDHGA6, SMIM1, BECN1, ITGA9, TMEM181, BCL7A, MISO1, MED23, CACYBP, ROR2, ARL5C, CLDN1, SOCS3, TSSK6, RPL13A, TIRAP, PSMD1, AHRR, TSEN54, GET1, FAM219A, DNAJC1, TMCO4,
MARS1, SLC36A1, ZNF704, TMEM87B, INKA1, KRT85, DENND10, STAT6, TMEM138, NOP14, CCDC90B, COMMD1, KCTD18, CDC73, CFAP74, TGM2, ATP5ME, DNMT3A, FAM110C, SLC52A3, TMEM14A, CRHR1, WDFY2, HLA-DMA, MLF2,
RASSF5, B3GNT1, CIAO3, CRBN, CEP120, PCDHGB4, PTPRU, TPCN2, TSPAN1, NPR1, SLCO3A1, UQCC2, NR2C1, EMILIN2, PCDHGB3, MLLT1, TRIB2, OLFM1, CELF1, RALGPS2, TBC1D4, FAF2, DPEP3, SF3A3, IFFO2,
MRM1, TRAF5, RPGR, PSMD3, MED4, MINAR1, DHX8, CIZ1, JMJD8, TPD52L1, DDX47, DHFR, ROMO1, PPM1J, ATP2A3, PCNX1, TAF1C, NAPRT, DBT, RIMBP2, KHK, VPS37D, MOB3B, NPY1R, CLCN3,
LIMK2, SMIM8, HSCB, NDUFA6, RINT1, HSD3B7, APBA2, FAIM2, ZBTB41, LRRC15, CLPTM1, ALKBH2, ARHGEF17, GORASP2, PFKFB3, ALDH1A2, MYH11, H1-10, DUSP1, CEMIP2, ZBTB33, NECTIN1, RPS14, SLC9A4, LIMD1,
FOXS1, H4C11, TCF3, SNRNP25, ZYX, B3GALNT1, GRPR, CTC1, GLIPR2, CEMIP, RALGAPB, ASNSD1, SMARCD1, PCDHA11, CDIPT, RAE1, ZBP1, UTP6, EPS8, MRPL17, TMEM268, C3orf62, ZNRF1, PLEK2, SCRN2,
GAB1, SMPD4, RPGRIP1L, FAM220A, PSMD11, AURKAIP1, STAM2, COX5A, SNX18, PCDHAC1, SNAPIN, SPAG6, WDR48, ELAPOR1, PPOX, UCHL3, PML, ELF3, SLC16A14, HSD17B6, INTS15, AMACR, ZNF593, FBXO9, PRMT3,
YKT6, NOL11, ACOT11, TSHR, CHST7, TTPAL, MIPEP, CDK9, MC5R, MCPH1, PCDHGB5, MIEN1, MDN1, SLC48A1, DCTPP1, TENT5B, RASL11A, MISP, KDM3B, ACTR1A, PLEKHG4, AFAP1L2, MRPL20, UBQLN4, ABLIM3,
PSMD6, DNAJB9, DET1, TMEM134, IGSF11, RBM17, GFM1, CFAP68, VPS18, SNAI1, PGCKA1, TMEM200A, PPP1R9B, DDT, ITIH1, CEP164, GGA1, SUMO3, PCDHA3, LRP8, CITED2, HOXB5, MC1R, ERMP1, IFT46,
AMZ2, HROB, PCED1A, ABCA3, RAB37, HOGA1, ANO6, NKD2, IRAK2, ELOB, DPP8, COL6A2, API5, SDHAF2, CCDC126, UTP3, EPHB1, MATCAP2, RRAGA, YLPM1, BMP1, CHIT1, ZFP64, C16orf90, MRGPRE,
BTC, AMOT, GDPD5, PLA2G1B, TTC5, RUBCNL, SERPINB1, SNX19, EP400, GINS4, TSFM, NDUFB10, ST8SIA1, ADRM1, MRPS33, BSPRY, MADCAM1, AHCYL1, RAPGEF1, PFKL, ERLIN2, STEAP1, C6orf118, CWC15, NME6,
OXT, SLC37A1, APOO, SYNM, COL27A1, NHLRC1, MRM2, PGAM5, PCDHGA10, PSMC6, ADPRS, SH3GLB1, SYN3, PLD2, ARHGAP39, RNF8, EHD2, RO60, POLD1, GPANK1, MRPS18A, TFAP4, PCDHGA8, DACT3, CDH23,
RPS6KC1, OSCAR, SLC25A45, RPL10A, RAB29, VIPR1, CCNA2, GRHL3, GAREM1, BEND6, TOX4, GLI2, PPL, GDF5, ABCD1, BTBD16, NIPAL3, DENND6B, AGO1, THBS1, SLC25A37, ARL4D, FCHO2, PCSK7, COA7,
MC3R, MAST1, PCDHA10, DHX30, NDUFB7, KCNH1, DDO, NDUFAF4, NECAP2, UPF3A, MAPKBP1, RYR2, SYT7, PLAAT5, APBA1, RPRD1B, INTS1, ADIPOR1, COL23A1, MYL6, GEMIN4, SGPL1, GLRA2, UQCRB, SEMA3C,
APEX2, CIDEB, ZNF761, FLT3LG, RRP9, HASPIN, TLCD1, EHD1, NCKIPSD, CEBPA, NME1, PCDHB13, ASS1, COG2, PCDHB11, SEMA3D, GDA, CRISP2, SLC9A1, SLC2A1, IDUA, DECR2, GMFG, CASKIN2, ADH1A,
GSTM1, TAMM41, SCAP, GRK2, DTL, TAFA3, SAMD4B, SLC6A6, INTS14, PCDHA12, ANKRD13D, ESS2, PGA5, IFNB1, MEGF10, FITM2, TPD52L2, WIF1, GATA6, NT5M, ATXN7L1, M6PR, SLC37A2, SLC35F1, PRSS41,
PRKAG3, ITPA, LYRM9, CIART, CLU, TOR1AIP2, BPIFB4, COPG1, DDX20, RPL18A, ARL2, PSMA1, FAAP100, RNF216, FOXD2, MRPS2, CCDC88C, IL9R, FAM241B, TNFRSF21, VPS35L, TNR, MRPS28, MIS18BP1, WRAP53,
EPHA1, PDE1C, C8orf82, KMT2B, TOMM22, MAN2A2, EFCAB6, CCDC59, DNM1, FBXO7, SNRPD1, EXT2, DHX57, FAM133B, MYO7A, MYCN, PRKAA1, ZNF319, CYP1B1, HOXC10, DISP3, BCL6B, EIF2AK1, BRD7, GAA,
TREX1, IL3RA, ADPRHL1, ADAR, SMC3, ALPL, MARF1, STK32B, PRRC2C, MED20, GCLM, MXD3, NES, TRMU, RSPH6A, GATB, GPR108, ABCC10, RBM48, RPS17, GTPBP4, IRAK3, MRPS26, TMEM270, ZNF638,
GCNT1, WNT11, SCARB2, RPS20, DHRS13, NDUFA3, FMC1, SLC39A13, HES2, DDX46, AGFG1, SPATA3, KCNIP2, C1orf52, CCNY, HSD17B14, LSMEM1, HOOK2, TCERG1L, ANKRD42, C1QA, NKIRAS2, TEAD2, KIR3DL2, ZNF536,
TRIM46, PPP1R14A, DENR, BTNL10P, PACRG, CCDC124, ATP7A, AADAT, TRAF6, ADSL, RHBDF2, PEAR1, MBD4, HAUS4, RHOU, SLC25A38, RRH, NUS1, DLGAP4, ETS2, PTS, MAP2K1, GRIK4, CHMP1A, PHRF1,
CCDC177, CHRM5, GRK4, DIRAS2, PEG10, RND3, TMEM101, NCBP3, DLC1, TTLL6, ARL8B, POU2F1, VTA1, MAP3K3, PATZ1, CCNC, PCDHA6, CBX2, SLC35E4, CORO2B, RAI1, COX15, TRAM1, MARVELD3, POLR2C,
PLPP4, AGO2, TEX261, ANKRD39, SLC30A5, CILK1, TGFA, AMPH, SAT1, CERCAM, SLC61A1, ACCS, CLN5, LOC100505478, NELL2, MGAT5B, SLITRK5, ZNF639, HM13, ASB6, ZC3H7A, CNNM3, HPS1, ODR4, AKR7A2,
APP, EXOSC8, YTHDF2, SPART, CNTNAP1, RPL36, SETD7, METTL21A, PARP3, ATP5MJ, FBXO42, ATXN2L, HTRA2, TRRAP, DTD1, CERK, ATP2C1, EXOG, ZC3H15, CRYZ, C4orf33, SWAP70, UBE2Q1, SYS1, TMEM170A,
SNRPE, ALDH5A1, SNX11, MMP17, C1orf115, MRPL39, FKBP5, STK4, FABP12, MYCL, RAB8B, CNPPD1, ZCCHC4, PCDHB17P, RUFY4, PABPC4, BPTF, RPP14, NEMP2, CASP2, RPL32, ASF1B, DDIAS, LACC1, CUL4A,
RAB2B, BCL2L1, RPL11, MAFA, NIFK, PDGFRA, AAAS, C6orf89, ANKRD6, WDR37, ZPR1, EIF2S3, AAMDC, PPARD, TCERG1, USH1G, SPMIP4, PCDHGB2, ATP6V1D, VPS36, FAM3C, EPHB4, CAMK1D, ASF1A, PCDHGA9,
BDH2, LOC101929327, DLG3, EDN1, FOXA3, NOXA1, PIR, RAMP1, RPRM, BRPF3, ATP6V1G2, RPL26, TOP1MT, RCC1, GGNBP1, POU2F2, CNEP1R1, RAB12, HSH2D, ITGA10, ZC3H14, TCAM1P, PIP5KL1, CIMIP7, SACK1E,
RAB1A, NRARP, IGFBP3, BOLA2, ERI1, SLC7A10, BMS1, PDZD9, BCLAF3, MED19, TRERF1, MAPK9, PIDD1, ADRA1D, SERINC3, PIGC, DYNC1LI2, MELTF, ANP32B, FLRT3, ECHDC1, PCDHB10, LGI1, GNAS, CYREN,
MAT2A, MDP1, S100A6, ZNF341, ADNP, SHROOM1, UPK2, ESR2, POLR2J, GLE1, RUVBL2, PCDHA9, KLHDC9, RPL7L1, PCBP2, PLEKHG5, DDX18, TTK, FXR2, SLC2A4, SH3BP5, ACKR3, TERT, NOMO1, PCDHB3,
RHOQ, GOT2, SDAD1, ZNF786, CEBPD, PCDHGA11, PCDHGA4, GRK5, ALDH16A1, SGF29, SGSM1, SLC23A1, CORO1C, PIKFYVE, NABP2, NEURL1, MRPL23, CDKL4, TOR1AIP1, PHKG1, MYO5B, CPT1A, KIF17, NCOA1, DKK3,
VSIR, ATG101, SLC9A5, TAB1, TBC1D9B, RASD1, GHR, PLK2, ERCC4, CARMIL1, INHBE, WDR18, HNRNPDL, RABGGTA, SRP9, ABT1, G0S2, CBLC, TEDC1, MRPL34, MTUS2, RHOG, PCDHB14, LPCAT4, CRLS1,
THEM6, EIF5B, DNAJC11, BAMBI, CUL5, IL12B, NNMT, GTSF1L, CRYBA2, WNT7A, MTF1, PARM1, ASIC5, MYO1B, IDH1, NCEH1, MND1, MRTFB, POLM, B3GLCT, PFN4, GCSAM, PTPRR, RBM45, CDC25A,
TMTC2, EIF5A, NAPA, CEP85, HOMEZ, ATP5F1D, AJM1, SCAI, LGI4, CPNE4, MCM5, KCTD6, RMND5B, MRPL28, CCIN, CSNK2B, PLXNA2, PAFAH1B3, TMEM44, DEF6, TIMM22, TRPC4AP, STUM, INPP5E, EPDR1,
UBE2I, ZDHHC18, PCP4, RAB24, BIRC3, TRIM14, PPP2R2D, NUF2, C1QBP, LGR6, SLC5A8, PPM1H, ALKBH7, PMPCB, LPAR3, TMEM260, PCID2, SLC25A23, ATL1, STX3, B4GALNT1, PGGHG, CADM1, SESN3, PTCH2,
ALKBH4, ALMS1, SELENOM, CFAP184, MRPS14, CENPB, TMEM131L, PSMD8, HIBADH, PIGO, COXFA4L3, SYCP2, TOR2A, ZDHHC6, LIAT1, BTBD10, RAB32, PCNX2, PIPOX, PRKAB1, CSGALNACT1, FAM131B, KCNJ6, CYB561, WNT1,
CHD1L, SDC1, WDR41, SLC25A1, CDH24, OTOS, SPOCK1, PEX10, GOSR1, SPATA20, RPL37, ADAMTSL5, CHRNA7, COMTD1, DDX41, SMTN, SYNGR1, RND2, PDZD7, PCDHB15, UTP25, ALG5, NDUFV2, NDUFC1, LAMA1,
MRPS12, SH3GLB2, VKORC1, SPAG7, STK40, DGKZ, AQR, ALS2, PCDHA4, PRPF4, ADCK5, CXCR4, EPB41L4A, RNF144A, C5orf15, GAS2L1, REX1BD, SCPEP1, KLHL24, SLC6A8, TRIP10, PPFIA3, NPDC1, SELL, ITGA8,
RASGEF1C, SUFU, ARMC5, KCNF1, ESCO1, ADRA2B, ZNG1A, CFAP210, SFRP4, DPY19L4, CPE, RFC3, HMCN1, AARS2, P2RY6, LTO1, TMEM65, CDC123, LYZL4, FHOD3, REXO1, TCTN3, FGFR2, CXCL2, CHD9,
CNTNAP3, CCDC85A, IRAK1, ITPK1, PCDHA2, CBL, SLC1A4, TAS1R1, TAFA4, RHOT1, TMEM201, TCTN1, AP5S1, ZNF385A, SH3GL1, FBXL9P, RAMAC, MEST, ATCAY, MMP15, HCAR1, MAPK14, DRD1, TEX19, PCDHGB1,
METTL2A, TIGD2, PPFIBP2, RIPK1, POLR3A, MAD2L2, COX14, NDUFAB1, GRIN2B, FCHSD2, RMC1, LRRTM3, RPLP0, PDE5A, NSD1, PRPF18, LSM11, FBXO32, NBN, DHX16, MAPK3, ABCA2, FIMP1, MAPKAPK5, NECAP1,
STOML1, DRC2, FOXO6, SLC25A22, ZNF560, SLC13A5, MRPL38, NRN1L, SEC24B, MYO1D, CENPS, RIN1, CNPY1, CCT7, PRND, TMEM62, HDDC3, ZFP41, REV1, TOX, PCDHGA3, BCL11B, SMIM12, CPSF1, YPEL1,
NFKBIL1, SEMA5B, YWHAG, SPNS1, RPL35, HS3ST5, CNIH1, EDAR, DPYSL3, HOXC5, DUSP23, KIF20B, RWDD3, CCBE1, IGSF9, TAP2, RPS19, APMAP, PPRC1, PRRG4, SIK1, OMA1, PRCP, YEATS4, EIF3G,
PTH2R, OGFR, SPC24, PCDHGA5, PLCB3, NEK3, IQGAP2, KCTD19, ZNF212, ATXN1L, RNPEPL1, ISCA1, RPL27, SLC29A3, AZI2, PCDHB2, LMTK2, ANKRD52, NECTIN2, CAPN8, UQCRH, PLIN3, CGNL1, SELENOV, RBMXL2,
CARM1, MAP7, MEAF6, JRK, LSR, KCTD11, BUD13, ARK2N, EXOSC6, CD164, WBP2, IL20RA, H1-9P, CHP1, PXYLP1, PPA2, PRR13, ST6GALNAC6, STXBP3, MGST3, TINF2, RAB27A, ARPC3, NR1I2, AP4E1,
TIMM21, RNF150, STAG2, SLC14A1, DGCR6, OVCA2, RPS29, MRPS16, DNPEP, MAF1, PCDHB5, CSK, OXCT1, CCDC83, TAGLN2, ZNF3, FTO, CTSA, PDXDC1, BRK1, GYPA, ASB4, RPL5, IRF9, OCRL,
MRPL11, WDR70, KIAA1191, NOL9, KRT83, UCHL5, SLC7A7, LYZL6, HMG20B, MIDN, DDX24, PCDHB18P, IRX6, CTDSP1, RHOF, CLEC2D, FPGS, USP47, ASIC2, LRIG2, LAMTOR2, HS3ST2, CALB2, DEFB129, PCDHGC3,
PCDHB4, TP53I11, RBM4B, TLR6, PCDHB16, NEU1, YIPF1, DTX4, CDS2, TNFAIP3, PARL, KREMEN2, HOMER3, NTRK2, ENDOV, SNAI2, YARS2, DNAJC22, DCAF12L1, PCDHGA1, ATXN3, CYB561A3, TGFB1, GCC1, BTBD6,
PDLIM7, THTPA, OLIG2, AKR1B1, PRSS50, PRSS38, SORCS2, STIM1, UQCRC1, CAPN1, POLR3E, RPL38, C9orf40, TMEM232, LRFN2, PTPN7, PSMC4, MYO1A, RARS1, XTBD1, TRAPPC3, RGS9, PDGFRL, SAP25, ZDHHC1,
TSLIG3B, TTC19, PINK1, NOB1, TTC21B, RPP25L, MEF2D, SPEF2, PSMC3IP, ZZZ3, EHD3, LIMK1, RPL36A, C1QL1, KANSL1, NOC3L, GJC2, PIK3R5, CABIN1, JAG2, DNAI1, LAMC3, NOP10, SCARA5, TMEM106C,
RPP30, TLR1, FMOD, RNF181, ZBTB39, NDUFV1, TWSG1, LTBP1, GADD45GIP1, HS1BP3, KIF23, EIF2S1, TMEM11, PREP, NECAB2, CUEDC2, PEX5, ZFP2, COQ2, TMED4, PCDHA1, SLC33A2, ITGA4, YPEL5, PCDHGB7,
FRG1, MAPK1IP1L, SOX8, KIFAP3, SHISA2, CTSH, SLC2A5, NGDN, SUDS3, RAD51D, RTCA, VPS4A, PIP5K1C, RFC2, POC1A, UACA, OC90, RPS3A, GNA14, S1PR2, PCDHA5, RCOR2, PXN, HOXA5, PPDPF,
TFDP2, PDRG1, RHOC, EIF3F, B9D1, ABHD14B, GALR1, LRRC59, DOK7, NUP160, RRP1B, PSTK, FBXO34, GIGYF1, FAAP20, ACVR1C, ELFN1, YIF1A, ADRA2A, ANKRD2, FOSB, KDM1A, SYNC, ANKS1A, SFXN3,
ACOT2, SHCBP1, HINT2, ELOVL2, TTC33, TPBG, STAG1, ANKRD46, RTN2, CDK18, TRAPPC5, SCNN1G, SACK1H, PAX5, DOP1B, TMEM167B, GLI1, PCDHGA7, TP53, DEPDC1B, LSM4, TCHP, TAF15, PKNOX2, CWF19L2,
AMIGO3, SRGAP1, KRTCAP2, SLC16A6
